Gene list: Immature NK T Cell Stage IV - Large Intestine
Species: Homo sapiens
Database: Enrichr library HuBMAP ASCTplusB augmented 2022
Set type: marker genes of a cell type
Resource: https://hubmapconsortium.github.io/ccf-asct-reporter/

Genes (102):
RP11-290L1.4, RP11-281B1.2, RP11-289I10.3, RP11-289A15.1, RP11-272G22.2, RP11-288G3.4, RP11-283C24.2, RP11-294C11.1, RP11-284L19.1, RP11-284H12.1, RP11-289I10.2, RP11-292K15.2, PDPN, RP11-281J9.1, RP11-270M14.1, RP11-272M24.2, RP11-286H14.2, RP11-290L7.3, RP11-291H24.1, RP11-274B21.13, RP11-274B21.12, RP11-288D15.1, RP11-285A15.1, RP11-271K11.1, RP11-286B5.1,
RP11-290P14.2, RP11-288K12.1, RP11-286H14.1, RP11-294C11.11, RP11-274E6.1, RP11-270B14.1, RP11-290L1.6, RP11-281O15.2, RP11-288C17.3, RP11-293G6__B.8, RP11-274B18.3, RP11-272J7.6, RP11-284B18.3, RP11-288G3.3, RP11-272G22.1, RP11-286H14.4, RP11-281O15.5, RP11-274B21.3, RP11-274E7.2, RP11-270F18.2, RP11-293B20.2, RP11-290I21.2, RP11-271K11.5, RP11-271C24.3, RP11-293F5.8,
RP11-272G22.3, RP11-288C17.1, RP11-281O15.7, RP11-290H9.2, RP11-274B21.2, RP11-293A21.2, RP11-294C11.10, RP11-271K11.6, RP11-292I17.1, PECAM1, RP11-286N22.8, RP11-274B21.4, RP11-291O7.1, RP11-282M24.1, RP11-287D1.3, RP11-272L13.4, RP11-28O3.1, RP11-290L1.7, RP11-290L7.5, RP11-294C11.3, RP11-291L22.9, RP11-274J15.2, RP11-289E15.1, RP11-281P11.1, RP11-270C12.3,
RP11-281H11.2, RP11-293K19.1, RP11-274E7.1, RP11-293I14.2, RP11-28B23.1, RP11-273P3.1, RP11-274B21.5, RP11-288H12.3, RP11-292K15.1, RP11-290D2.5, RP11-291L19.1, RP11-28P17.3, RP11-288E14.2, RP11-287J9.1, RP11-270L13.1, RP11-287F9.1, RP11-272P10.3, RP11-272L13.2, RP11-291C6.1, RP11-292B8.2, RP11-290O12.1, RP11-293D9.2, RP11-282M16.1, RP11-285M22.2, RP11-293B7.1,
RP11-289K10.1, RP11-274B21.1
